Organism: Homo sapiens
Source: Enrichr library Rummagene kinases
Set type: gene sets mined from supplementary tables of open-access papers
Resource: https://rummagene.com/

Genes (129):
ZNG1B, CHKA, PDK4, MAN1A1, UCN, ALDH1L2, FAR2, GLIS3, CCND3, GFOD1, HBA1, SUPT3H, CPM, GRB10, CSGALNACT1, GARNL3, ZFP36L2, CHPT1, PDE3B, IMMP2L, CDC42EP3, FMN1, P3H2, MS4A4A, PSTPIP2,
SLC19A2, HECTD4, ZNF367, HBB, ITGB8, FAM117B, RPS6KA2, NCOA3, CLEC4E, ST6GALNAC3, TRIM7, TBC1D16, GPSM1, ATP5MC3, ZNG1F, SESN1, PICALM, MRC1, WASHC2C, SMPX, SLC1A3, SNX25, HERPUD1, FKBP5, HNRNPUL1,
P2RY12, SRGAP2, PTEN, CD163, ZNG1A, NUDT16, FGD4, SIRT5, DTNA, HBD, CRISPLD2, CD99, MB, OGFRL1, ZDHHC14, LRP11, KBTBD12, ACACB, SMAP2, GREB1, SFXN5, WASHC2A, ARID1B, HBA2, GALNT2,
TPM1, ZFP2, DEPTOR, AHDC1, ZNF189, DAAM1, DOCK5, SORT1, ZBTB16, NOC3L, GAB1, CELF2, DLGAP2, ZNG1E, ZNF275, NPPB, MS4A4E, FGD2, ALCAM, RCAN1, SPATA9, DTX2, DDIT4, UST, PIEZO1,
MTURN, ACTA1, TSC22D3, HCLS1, PSME4, SERPINF2, TXNIP, KLF9, ELMO1, RBP7, SRGAP1, NHSL1, ZNG1C, ANTXR1, PMS1, TPK1, INSR, SYNE3, ZNF846, PTPRG, CALCRL, USP24, ARRDC2, WNT5B, ADGRG6,
CERS6, PRKCH, RNF212, SH2D4A

Set: PMC9528698-NIHMS1835045-supplement-Supp Table 45 13.xlsx-TTN control-Gene TTN
Study: PMC9528698
